# ZNF273

Organism: Homo sapiens
Source: miEAA, miRTarBase mature

microRNAs (23):
hsa-miR-190a-3p, hsa-miR-5580-3p, hsa-miR-3926, hsa-miR-3190-5p, hsa-miR-23a-3p, hsa-miR-4786-5p, hsa-miR-6794-3p, hsa-miR-3121-3p, hsa-miR-4428, hsa-miR-23b-3p, hsa-miR-628-3p, hsa-miR-130a-5p, hsa-miR-5011-5p, hsa-miR-192-5p, hsa-miR-3923, hsa-miR-6849-3p, hsa-miR-23c, hsa-miR-107, hsa-miR-155-5p, hsa-miR-548s, hsa-miR-4639-3p, hsa-miR-103a-3p, hsa-miR-215-5p
